Organism: Candida parapsilosis CDC317
Source: Gene Ontology annotations
Aspect: biological process
Evidence codes: IEA electronic annotation

Genes annotated directly (1):
- CPAR2_702230 (Ran guanyl-nucleotide exchange factor): acts upstream of or within, IEA

Further genes annotated to more specific terms (2):
- CPAR2_600670 (uncharacterized protein)
- VPS4 (AAA family ATPase)

GO term: mitotic nuclear membrane organization
A mitotic cell cycle process which results in the assembly, arrangement, or disassembly of the nuclear inner or outer membrane during mitosis.
Identifier: GO:0101024
Synonyms: nuclear membrane organization involved in mitotic nuclear division
Parent terms: is a nuclear membrane organization; is a mitotic cell cycle process; part of mitotic nuclear division
Child terms with annotated genes: mitotic nuclear membrane reassembly (2)
